Gene set: Transforming Growth Factor Beta Receptor Superfamily Signaling Pathway (GO:0141091)
Species: Homo sapiens
Database: Enrichr library GO Biological Process 2026
Set type: genes annotated to a Gene Ontology biological process
Resource: http://www.geneontology.org/

Genes (121):
TGFBR2, BMP4, TGFBR3, ACVR1B, BMP6, BMP5, BMP10, SMAD9, SMAD6, PXN, GDF15, BMP2, COL3A1, ACVR1, HPGD, SIRT1, PPARG, PTPRK, ZFYVE9, LRRC32, FERMT2, BMPR1B, ARRB2, STAT3, FOXH1,
PIAS2, ITGB5, TGFBRAP1, ITGB1, TGFB3, AMHR2, BMPR1A, SMAD2, ZMIZ2, USP9Y, ZMIZ1, LEFTY2, APPL1, ACVR2A, SMURF1, SMAD1, SLC39A5, GDF7, ACVR2B, POU5F1, ACVRL1, INHBB, MEGF8, PTK2, CITED1,
RGMA, SMAD3, GDF10, CDKN2B, SRC, FSHB, FNTA, DLX5, BMP8A, WFIKKN2, USP9X, LEFTY1, ACVR1C, GDF11, HJV, HFE, SACK1G, FOS, TGFBR3L, GDF5, JUN, LTBP3, BMPR2, GDF2, ZYX,
CHRD, RGMB, PDCD4, ADAM9, RUNX2, HIVEP1, COL1A2, APPL2, BMP7, BMP8B, MSTN, CLDN5, NRROS, NLK, TGFB1, SCX, CDH5, TGFBR1, GCNT2, SMAD7, MAP3K7, TGFB2, WFIKKN1, ENG, SMAD5,
GDF6, TMEM119, USP15, MAPK3, RGCC, INHBA, APOA1, GDF1, LTBP2, FURIN, GDF9, BAMBI, SMAD4, DUSP22, ID1, DAB2, GDF3, DDX5, PSG9, TMEM100, SKI
